mitochondrial ncRNA surveillance
Bos taurus, Gene Ontology annotations

The set of processes involved in identifying and degrading defective or aberrant non-coding RNA transcripts (ncRNAs) within the mitochondrion.

Identifier: GO:0035945
Synonyms: mitochondrial aberrant ncRNA catabolic process; mitochondrial ncRNA quality control; mitochondrial non-coding RNA surveillance
Parent terms: is a mitochondrial RNA surveillance
Aspect: biological process
Evidence codes: IEA electronic annotation

Genes annotated directly (1):
- SUPV3L1 (Suv3 like RNA helicase): involved in, IEA
